Organism: Bos taurus
Source: Gene Ontology annotations
Aspect: molecular function
Evidence codes: IBA biological aspect of ancestor; IEA electronic annotation; ISS sequence or structural similarity

Genes annotated directly (2):
- PHKG1: enables, IEA
- PHKG2: enables, IEA; ISS; IBA

GO term: phosphorylase kinase activity
Catalysis of the reaction: 4 ATP + 2 phosphorylase b = 4 ADP + phosphorylase a.
Identifier: GO:0004689
Synonyms: phosphorylase kinase, intrinsic catalyst activity
Parent terms: is a calcium/calmodulin-dependent protein kinase activity
